Organism: Homo sapiens
Source: KEA3, PhosphoNetworks.rawKSI library
Content: substrates found on protein microarrays (PhosphoNetworks)

Substrates (226):
RAB14, NCBP2, ZSCAN20, CDC25A, CENPS, RNASEH2C, ANKS1A, ZYX, ZDHHC11, SUMO4, MCM2, OTUD7B, CC2D1A, RPA2, FIP1L1, MAGEA12, TBX20, PSMA6, NUDT21, KHDRBS2, TTF2, UHMK1, ZC3H7A, MAPK7, PQBP1,
ZMYM3, SRRM3, CRY1, PKNOX1, MYRF, RBBP8, HLCS, ASPSCR1, THOC1, ACAP2, MLX, PHF1, SSX2, MBNL3, RUVBL2, SRA1, RBPJ, RUVBL1, CHGB, LAS1L, SF3B4, NCAPG, POLR1C, TDP2, EXOSC1,
CDK13, EXOSC7, ETV4, PRICKLE3, TMIGD2, KHDC4, WDR45B, RBM17, PRDM9, ACTL6B, SLC4A1AP, PITX1, ASAP2, ETS1, SNRPE, CRK, XRCC1, SSX3, SMAD7, CKM, BCL3, RBM38, XPA, NEUROD1, CD99L2,
ZNF345, UBE2A, SRXN1, SIRT5, UBXN1, ZHX1, NOC2L, SOX10, EP400, R3HDM2, LIG1, GATA3, SPAG7, MAGEB6, AK2, MRPL10, PPP2R5D, FBP1, KCNIP1, MDM4, UPK3A, RGCC, XPO1, ZHX3, MDM2,
ZNF398, ANKRD1, FAM110D, RABL3, SUCLG1, EIF4B, RAD23B, PHLDA2, PAXBP1, ZDHHC5, EIF4A3, NIPBL, MEOX1, CSDC2, NDUFB4, ASCC3, CBL, XRCC4, ETV7, LINC00471, CSRP1, HNRNPK, PSMC3, RUNX1T1, DDX39A,
AKT3, PRMT8, FHL2, KCNIP4, UBE2V2, TSC22D4, POP7, ETF1, KHDRBS1, TRIM28, EZH1, GPBP1, CTTN, ZNF646, FGR, TEAD3, VHL, PRDM1, STK16, POLR3D, ASCC1, DNASE1L3, ERF, SMAD4, NPAS2,
SRSF4, LZTFL1, PPP1R13L, ZCCHC14, RNF114, SNRNP70, TBC1D10B, GPBP1L1, CSRP3, PAGE4, HMGN3, MAPK12, AIRE, CRIP2, ZNF280D, SMC3, SMARCC2, NFATC4, IRF6, NUP133, FHL1, RCHY1, TRIP10, ZNF765, RAG2,
HSPA2, BFAR, TIA1, ZNF428, ZNF830, TOX, HNRNPAB, C19orf25, TRIM24, EIF4A2, POLD4, UBE2I, PSPC1, HIRIP3, ZNF784, SSBP4, GRHPR, SARS1, NUP35, IRF3, RSBN1, SAFB2, TRIP13, TERF2IP, MAPK8,
CSDE1, CPTP, TCEAL6, KCNIP2, NRIP2, NRIP3, ERCC6L, EIF4H, PIR, PGM1, BMX, SNUPN, CAMKK1, PDCD5, LRRFIP1, CCDC97, PPIE, RPS6KA2, UBE2B, NANOS1, HSF1, VAMP3, ABI2, RBM46, CSRP2,
BATF

Kinase: TGFBR2 (transforming growth factor beta receptor 2)
